Organism: Homo sapiens
Source: Enrichr library CCLE Proteomics 2020
Set type: proteins with high abundance in a cell line or tissue by mass spectrometry
Resource: https://portals.broadinstitute.org/ccle

Genes (457):
NBEA, COMMD1, MFAP3, GINS1, RTN4RL2, SBSN, SETMAR, APOBEC3B, ZBTB14, GRB10, RPL37, CADM4, ADSL, H1-10, CLOCK, TYMS, IQGAP3, EPB41L3, ANO9, ECD, COPS5, RHOC, APEX2, EIF4A3, KDM1B,
DDX20, LRRC15, MTUS1, MAP3K2, EVC2, RTL6, PAGE2B, CCT3, TOP1MT, SUFU, PPM1D, LMCD1, TNS1, PCGF1, SYBU, NTM, CCT7, SPC24, MEX3C, CCDC14, PRDM8, CRMP1, CCNA2, APOBEC3A, KIF4A,
XRCC5, RNF8, ERF, PLCD1, COPS6, CCT2, HAT1, CENPL, KLHL11, EZHIP, USP35, CRH, ROR2, PANK1, JADE1, STAG3, BUD23, GLI2, QARS, NT5DC2, ADCY7, KIF2C, MYL12A, FHL2, DDX43,
PPP3CA, GPC6, IL18, COL6A6, HSP90AB1, RBBP5, CLASP1, ELFN1, RASA4, TMCC1, EXOC7, DTL, MED7, TSLIG3B, CASTOR2, MXRA8, PTPN18, DDX1, EIF2S1, LAYN, OSGEP, MAGEB2, MTHFD1L, POT1, TSHZ3,
TOGARAM1, PALLD, TRDMT1, TINF2, FUT3, NUP88, TTC5, CCDC150, EXTL3, ZWINT, ESPL1, SPA17, RIMKLB, ZGRF1, LRRC4B, AMBP, ZBP1, PMM1, MIEF2, MAPKAPK2, MAOB, S100A2, USP22, PPP4C, CDC7,
BRAT1, RNF216, RFLNB, ADNP, USP42, LIG1, HOXC8, TLK1, SLC39A7, HSBP1, MAGEC1, MAGEA12, ATP5MC2, ARVCF, PPP2R1B, RFC2, STRA13, FAM194C, SYNGAP1, RRP36, ANKRD52, FBXO28, NCAPG, AMMECR1L, PRAME,
MAPK1, PTAR1, NR1D1, PTBP2, NCAPD2, RPL13, FBH1, MAGOHB, GXYLT1, ACTR8, YTHDF1, NUF2, IST1, RTRAF, NDC80, ATAD2, CSE1L, DDB1, CPSF2, SNRPB2, ZNF496, PPP1R14C, CAP2, LRRC45, ACTA2,
ANKRD13C, DNM1, MAGED1, RPL21, CUEDC1, PLAA, FAM161A, PPP3CB, TCP1, WWC2, CCT6A, CMTM3, RFC5, SAMD9L, PDGFRB, LENG1, BAZ2B, PCOLCE, PCDHB11, MAPK6, EIF4E2, NUDT16L1, BRK1, ELP6, CDKN3,
POLE, DNAL1, NARF, TSN, QTMAN, MAD2L1, OGFOD1, LRRC42, POMK, CIT, IL37, KLHL15, CBX2, MAD2L2, PHOSPHO1, CDK14, PARVG, RTN4R, DVL3, CENPM, PALM2AKAP2, CHAC1, LRR1, MAGEA9, DDX19B,
SFXN5, TBC1D1, FANCI, PCSK5, SESTD1, KLHL8, MTERF4, CNPY4, FZD1, NCAPH, KIF15, DMWD, DNAJB2, FANCA, COL1A1, CASKIN1, CCNQ, CEP43, KMT5C, GPN2, ANAPC11, PAICS, TONSL, SPTBN1, PRR5,
PLEKHG3, CYTH2, SLC35E2B, TXLNA, KPNA2, SFN, HDAC2, MIS18A, NOVA2, EPHB4, PRMT1, HSF1, KMT2E, MID1IP1, ESCO2, CCDC102A, CDIN1, SIRAL2, RRM2, RAB15, CMSS1, DET1, RPLP0, CHML, ATP6AP2,
RNMT, E2F7, IMPDH2, BBS7, SLC31A1, ARHGEF40, TPST2, CDC45, UBE2S, MAGEA6, ATL2, LRRC31, MAGEA1, NME7, CTDSPL2, NF2, ACTB, SIAH2, PBK, TRIM58, CREB5, DCK, PEA15, CEP76, CNOT7,
LAGE3, PARP2, RECQL4, MOB3C, FBXO3, POP7, SEPTIN4, CD180, KIF11, GPC1, NEDD1, FEM1B, TPM1, TUBA1C, LRFN4, GFUS, CENPS, SMC2, KATNAL1, KLHL4, MSH2, NUP85, PIM2, TK1, PRRX2,
HMGCS1, PACSIN3, PSMC4, PCLAF, C1QL1, LRFN3, DNAH1, CCT5, HAPLN1, FBXW5, CDC20, ZNF74, OLFM2, ZNF467, FEN1, KCTD2, LRRC20, VRK2, PLCG1, SEPTIN11, APH1B, TUBA3C, ADNP2, PITPNB, MTMR3,
CPSF1, ZW10, ZSCAN12, ATG12, FANCD2, ELFN2, SPIN4, SPTB, USP37, RPL31, YES1, HSPBP1, RNF220, SEH1L, NTRK3, GAS2L1, LRRC14, MEPCE, UBE2C, ABLIM1, KPNB1, SAC3D1, RNF111, GET4, HPS1,
NDN, MTHFD1, MTR, ABLIM2, LMO3, IFT25, NASP, PCDHGA11, LAT, SRP72, CCNE1, RRM1, LIMK1, CENPE, DYNC1I1, TCP11L1, CDK6, SPAG17, NPR2, DTWD2, SAMD4A, CDH24, TUBG2, PDCL3, INTS9,
EIF4A2, ZRANB3, ISG20L2, MCM7, QSER1, PDGFD, MATN3, LPIN2, PRR11, MT-CYB, DNMT3B, HUS1, UGP2, OIP5, CCT4, CASP6, RTN3, PCBP4, PSMD6, CDC16, GGNBP2, SACK1D, SEPTIN5, SRPK2, MTMR4,
IPMK, MAGED2, SPC25, ANKRD17, NFASC, EXOC5, HMGN2, CCT8, HMGN3, COMMD4, DYNC2I2, ENTPD1, MTMR2, CENPH, SARAF, NCS1, PRKRIP1, HSF2, GPN1, FCSK, SPEG, STYX, SPTAN1, SCARA3, UBXN2A,
PPP4R1, ERVMER34-1, ID1, IWS1, HMBOX1, SPAG5, NR2C2

Gene set: U2OS BONE TenPx34
